# Postural orthostatic tachycardia syndrome

Organism: Homo sapiens
Source: Enrichr library Rare Diseases GeneRIF Gene Lists
Set type: genes associated with a disease
Resource: https://www.ncbi.nlm.nih.gov/gene/about-generif

Genes (13):
CRP, ADRB2, GNAT1, NOS3, SLC6A2, AGTR1, NPPC, ACE2, ADRA2C, GNB3, SLC44A1, IL6, NOS1
